Relations of Homo sapiens SYTL1 in MSigDB transcription factor motif sets, through Pathway Commons

SYTL1 has its expression controlled by ELK1; ETV4; HNF1A; JUN; LEF1; MAF; MYOD1; NFE2; NFE2L2; REPIN1; SPI1; STAT6; TCF3; TFAP4; UBP1.